Compounds and their targets, Probes & Drugs
Organism: Homo sapiens

PGD3: PTGDR2 (agonist; biochemical pActivity 7.4)
PD021333: PTGDR2 (agonist; biochemical pActivity 7.5)
PD020588: PTGDR2 (agonist; biochemical pActivity 7.95)
PD050947: PTGDR2 (agonist; biochemical pActivity 8.5); PTGDR (agonist; biochemical pActivity 6.6)
PD021334: PTGDR2 (agonist; biochemical pActivity 8.9)
BI-671800: PTGDR2 (antagonist; biochemical pActivity 6.2; drug target); TBXA2R (biochemical pActivity 4.2); PTGDR (biochemical pActivity 4.59)
QAV-680: PTGDR2 (antagonist; biochemical pActivity 7.82; cellular pActivity 7.54; drug target)
AM-461: PTGDR2 (antagonist; biochemical pActivity 8.28; drug target); CYP3A4 (biochemical pActivity 4.58)
AM-211: PTGDR2 (antagonist; biochemical pActivity 8.44; drug target)
FEVIPIPRANT: PTGDR2 (antagonist; biochemical pActivity 8.99; cellular pActivity 8.4; drug target)
MK-7246 S enantiomer: PTGDR2 (biochemical pActivity 6.49; cellular pActivity 6.45); PTGDR (biochemical pActivity 5.62)
PD179897: PTGDR2 (biochemical pActivity 6.61; cellular pActivity 7.03); PTGDR (biochemical pActivity 5.73)
CAY10597: PTGDR2 (biochemical pActivity 6.84; cellular pActivity 7.05)
AZD-8075: PTGDR2 (biochemical pActivity 7.36; cellular pActivity 8.4)
CAY10595: PTGDR2 (biochemical pActivity 7.62; cellular pActivity 7.66)
PD129323: PTGDR2 (biochemical pActivity 7.75; cellular pActivity 7.22)
AM-156: PTGDR2 (biochemical pActivity 7.89; cellular pActivity 7.82)
[3H]PGD2: PTGDR2 (biochemical pActivity 8.0)
LAS191859: PTGDR2 (biochemical pActivity 8.11; cellular pActivity 8.0)
CHEMBL217053: PTGDR2 (biochemical pActivity 8.49; cellular pActivity 8.22)
PD128044: PTGDR2 (biochemical pActivity 8.52; cellular pActivity 8.18)
ATX-2417: PTGDR2 (biochemical pActivity 8.7)
WAY-301992: PTGDR2 (cellular pActivity 5.5)
PD179885: PTGDR2 (cellular pActivity 5.6)
PD181749: PTGDR2 (cellular pActivity 5.7)
(2-Acetyl-4-bromophenoxy)acetic acid: PTGDR2 (cellular pActivity 5.82)
WAY-300684: PTGDR2 (cellular pActivity 5.87)
PD180910: PTGDR2 (cellular pActivity 6.1)
PD179733: PTGDR2 (cellular pActivity 6.11)
FENTIAZAC: PTGDR2 (cellular pActivity 6.14)
WAY-299338: PTGDR2 (cellular pActivity 6.23)
WAY-298740: PTGDR2 (cellular pActivity 6.24)
PD179717: PTGDR2 (cellular pActivity 6.34)
PD179732: PTGDR2 (cellular pActivity 6.35)
PD179734: PTGDR2 (cellular pActivity 6.45)
PD179737: PTGDR2 (cellular pActivity 6.51)
PD179887: PTGDR2 (cellular pActivity 6.62)
PD179917: PTGDR2 (cellular pActivity 6.64)
PD179889: PTGDR2 (cellular pActivity 6.79)
PD179718: PTGDR2 (cellular pActivity 6.82)
